Gene set: TG(20:2n6/20:4(5Z,8Z,11Z,14Z)/22:5(7Z,10Z,13Z,16Z,19Z))
Species: Homo sapiens
Database: Harmonizome dataset HMDB Metabolites of Enzymes
Link: http://www.hmdb.ca/metabolites/HMDB53521
Set type: metabolite
Association: protein-metabolite associations by manual literature curation
Measurement: association by literature curation

Genes (34):
- CPT1A (carnitine palmitoyltransferase 1A)
- APOA1 (apolipoprotein A1)
- CPT2 (carnitine palmitoyltransferase 2)
- APOA4 (apolipoprotein A4)
- PNPLA4 (patatin like domain 4, phospholipase and triacylglycerol lipase)
- MOGAT2 (monoacylglycerol O-acyltransferase 2)
- DGAT2 (diacylglycerol O-acyltransferase 2)
- CD36 (CD36 molecule (CD36 blood group))
- APOA5 (apolipoprotein A5)
- SLC27A1 (solute carrier family 27 member 1)
- PNLIPRP1 (pancreatic lipase related protein 1)
- LIPF (lipase F, gastric type)
- CPT1B (carnitine palmitoyltransferase 1B)
- PNLIP (pancreatic lipase)
- MOGAT1 (monoacylglycerol O-acyltransferase 1)
- APOC3 (apolipoprotein C3)
- MOGAT3 (monoacylglycerol O-acyltransferase 3)
- LPL (lipoprotein lipase)
- P4HB (prolyl 4-hydroxylase subunit beta)
- LIPG (lipase G, endothelial type)
- APOE (apolipoprotein E)
- CEL (carboxyl ester lipase)
- PNLIPRP2 (pancreatic lipase related protein 2 (gene/pseudogene))
- APOB (apolipoprotein B)
- LIPE (lipase E, hormone sensitive type)
- LIPA (lipase A, lysosomal acid type)
- MGLL (monoglyceride lipase)
- CETP (cholesteryl ester transfer protein)
- CES1 (carboxylesterase 1)
- MTTP (microsomal triglyceride transfer protein)
- PNPLA3 (patatin like domain 3, 1-acylglycerol-3-phosphate O-acyltransferase)
- PLB1 (phospholipase B1)
- DGAT1 (diacylglycerol O-acyltransferase 1)
- LIPC (lipase C, hepatic type)
